mRNA capping enzyme complex
Homo sapiens, Gene Ontology annotations

A protein complex that consists of an RNA 5' triphosphatase and a guanyl transferase (Cet1p and Ceg1p in S. cerevisiae; Pct1 and Ceg1 in S. pombe) and is involved in mRNA capping.

Identifier: GO:0031533
Parent terms: is a nuclear protein-containing complex
Aspect: cellular component
Evidence codes: IBA biological aspect of ancestor; IDA direct assay; IEA electronic annotation

Genes annotated directly (3):
- RAMAC (RNA guanine-7 methyltransferase activating subunit): part of, IDA PMID:27422871; IEA; IBA
- RAMACL (RNA guanine-7 methyltransferase activating subunit like): part of, IEA; IBA
- RNMT (RNA guanine-7 methyltransferase): part of, IDA PMID:27422871
